Set: HOP62
Species: Homo sapiens
Database: Enrichr library NCI-60 Cancer Cell Lines
Set type: genes highly expressed in a cancer cell line relative to other lines
Resource: http://biogps.org/downloads/

Genes (118):
- ABCF2 (ATP binding cassette subfamily F member 2)
- ACOX2 (acyl-CoA oxidase 2)
- ADAM8 (ADAM metallopeptidase domain 8)
- ADORA1 (adenosine A1 receptor)
- AIDA (axin interactor, dorsalization associated)
- ANGPTL2 (angiopoietin like 2)
- AOAH (acyloxyacyl hydrolase)
- AP1S1 (adaptor related protein complex 1 subunit sigma 1)
- ARPC1A (actin related protein 2/3 complex subunit 1A)
- ARR3 (arrestin 3)
- ATP2B4 (ATPase plasma membrane Ca2+ transporting 4)
- ATP2C1 (ATPase secretory pathway Ca2+ transporting 1)
- BCL7B (BAF chromatin remodeling complex subunit BCL7B)
- BHMT2 (betaine--homocysteine S-methyltransferase 2)
- CAMK1G (calcium/calmodulin dependent protein kinase IG)
- CAPN2 (calpain 2)
- CDC42EP4 (CDC42 effector protein 4)
- CDCP1 (CUB domain containing protein 1)
- CDKN2B (cyclin dependent kinase inhibitor 2B)
- CHPF2 (chondroitin polymerizing factor 2)
- CLEC11A (C-type lectin domain containing 11A)
- CNIH3 (cornichon family AMPA receptor auxiliary protein 3)
- COL13A1 (collagen type XIII alpha 1 chain)
- COPS6 (COP9 signalosome subunit 6)
- CRCP (CGRP receptor component)
- CSF1 (colony stimulating factor 1)
- CTF1 (cardiotrophin 1)
- CUL1 (cullin 1)
- DAD1 (defender against cell death 1)
- DHRS12 (dehydrogenase/reductase 12)
- EIF4EBP2 (eukaryotic translation initiation factor 4E binding protein 2)
- EVA1B (eva-1 homolog B)
- FAM171A1 (family with sequence similarity 171 member A1)
- FAM3C (FAM3 metabolism regulating signaling molecule C)
- FBXL18 (F-box and leucine rich repeat protein 18)
- G0S2 (G0/G1 switch 2)
- GALNT10 (polypeptide N-acetylgalactosaminyltransferase 10)
- GALNT11 (polypeptide N-acetylgalactosaminyltransferase 11)
- GPER1 (G protein-coupled estrogen receptor 1)
- GPR87 (G protein-coupled receptor 87)
- GRB10 (growth factor receptor bound protein 10)
- GTPBP6 (GTP binding protein 6)
- H2AZ2 (H2A.Z variant histone 2)
- HHIPL2 (HHIP like 2)
- HIGD1B (HIG1 hypoxia inducible domain family member 1B)
- HIP1 (huntingtin interacting protein 1)
- HIPK2 (homeodomain interacting protein kinase 2)
- HMGA2 (high mobility group AT-hook 2)
- IKBKE (inhibitor of nuclear factor kappa B kinase subunit epsilon)
- KCTD2 (potassium channel tetramerization domain containing 2)
- KIAA0319L (KIAA0319 like)
- KIF25 (kinesin family member 25)
- KLHL4 (kelch like family member 4)
- LAMB3 (laminin subunit beta 3)
- LIMK1 (LIM domain kinase 1)
- LMNA (lamin A/C)
- LOC729580
- MAMLD1 (mastermind like domain containing 1)
- MAPKAPK2 (MAPK activated protein kinase 2)
- MAPKAPK3 (MAPK activated protein kinase 3)
- MAX (MYC associated transcriptional regulator X)
- MBP (myelin basic protein)
- MCFD2 (multiple coagulation factor deficiency 2, ER cargo receptor complex subunit)
- MMP14 (matrix metallopeptidase 14)
- NDRG2 (NDRG family member 2)
- NEDD8 (NEDD8 ubiquitin like modifier)
- NENF (neudesin neurotrophic factor)
- NFE2L3 (NFE2 like bZIP transcription factor 3)
- NHERF2 (NHERF family PDZ scaffold protein 2)
- OSBPL3 (oxysterol binding protein like 3)
- PAQR5 (progestin and adipoQ receptor family member 5)
- PARP4 (poly(ADP-ribose) polymerase family member 4)
- PDIA4 (protein disulfide isomerase family A member 4)
- PDLIM4 (PDZ and LIM domain 4)
- PHC2 (polyhomeotic homolog 2)
- PINK1 (PTEN induced kinase 1)
- PITRM1 (pitrilysin metallopeptidase 1)
- PLAA (phospholipase A2 activating protein)
- PLAU (plasminogen activator, urokinase)
- PLD1 (phospholipase D1)
- PLP2 (proteolipid protein 2)
- POLR2J (RNA polymerase II subunit J)
- PTCD1 (pentatricopeptide repeat domain 1)
- PTGER2 (prostaglandin E receptor 2)
- QPCTL (glutaminyl-peptide cyclotransferase like)
- RBM23 (RNA binding motif protein 23)
- REPS2 (RALBP1 associated Eps domain containing 2)
- RHEB (Ras homolog, mTORC1 binding)
- RPH3AL (rabphilin 3A like (without C2 domains))
- RPL39L (ribosomal protein L39 like)
- S100A4 (S100 calcium binding protein A4)
- SEMA4C (semaphorin 4C)
- SH3TC2 (SH3 domain and tetratricopeptide repeats 2)
- SIPA1L1 (signal induced proliferation associated 1 like 1)
- SLC7A7 (solute carrier family 7 member 7)
- SMAD3 (SMAD family member 3)
- SMG5 (SMG5 nonsense mediated mRNA decay factor)
- SMURF1 (SMAD specific E3 ubiquitin protein ligase 1)
- SNCG (synuclein gamma)
- SRGAP2 (SLIT-ROBO Rho GTPase activating protein 2)
- STARD8 (StAR related lipid transfer domain containing 8)
- STMN3 (stathmin 3)
- STX1A (syntaxin 1A)
- STYXL1 (serine/threonine/tyrosine interacting like 1)
- SVIL (supervillin)
- SYNJ2 (synaptojanin 2)
- TGM2 (transglutaminase 2)
- TRIM8 (tripartite motif containing 8)
- TSC22D4 (TSC22 domain family member 4)
- UBE2D1 (ubiquitin conjugating enzyme E2 D1)
- URGCP (upregulator of cell proliferation)
- VAMP4 (vesicle associated membrane protein 4)
- VCAM1 (vascular cell adhesion molecule 1)
- WDR37 (WD repeat domain 37)
- WWC3 (WWC family member 3)
- ZCCHC24 (zinc finger CCHC-type containing 24)
- ZMIZ2 (zinc finger MIZ-type containing 2)
- ZNHIT1 (zinc finger HIT-type containing 1)
